# autophagy increased WBPhenotype:0002282

Organism: Caenorhabditis elegans
Source: WormEnrichr library Phenotypes WormBase 2018
Set type: genes associated with a phenotype

Genes (12):
sphk-1, rab-5, daf-16, daf-2, dlc-1, skn-1, rabx-5, dut-1, rme-6, pha-4, hgrs-1, vps-34
